PTPRT
Homo sapiens, Harmonizome dataset DEPOD Substrates of Phosphatases

protein tyrosine phosphatase, receptor type, T. The protein encoded by this gene is a member of the protein tyrosine phosphatase (PTP) family. PTPs are known to be signaling molecules that regulate a variety of cellular processes including cell growth, differentiation, mitotic cycle, and oncogenic transformation. This PTP possesses an extracellular region, a single transmembrane region, and two tandem intracellular catalytic domains, and thus represents a receptor-type PTP. The extracellular region contains a meprin-A5 antigen-PTP (MAM) domain, Ig-like and fibronectin type III-like repeats. The protein domain structure and the expression pattern of the mouse counterpart of this PTP suggest its roles in both signal transduction and cellular adhesion in the central nervous system. Two alternatively spliced transcript variants of this gene, which encode distinct proteins, have been reported. [provided by RefSeq, Jul 2008] (NCBI Entrez Gene Database, 11122)

Link: http://www.koehn.embl.de/depod/showp.php?gene=PTPRT
Set type: phosphatase
Association: substrate-phosphatase associations from curation of literature and protein informatics databases
Measurement: association by data aggregation

Genes (4):
CDH1, CTNND1, PXN, STAT3
